# pancreatic agenesis 2

Organism: Homo sapiens
Source: GenCC gene-disease validity submissions

Genes (1):
- PTF1A (pancreas associated transcription factor 1a): strong (autosomal recessive, Genomics England PanelApp); strong (autosomal recessive, Labcorp Genetics (formerly Invitae)) PMID:24212882 PMID:24411943; definitive (autosomal recessive, G2P) PMID:24212882; strong (autosomal recessive, PanelApp Australia) PMID:10507728 PMID:15543146

Identifier: MONDO:0014406
